Organism: Macaca mulatta
Source: Gene Ontology annotations
Aspect: biological process
Evidence codes: IEA electronic annotation

Genes annotated directly (1):
- PSEN2 (presenilin 2): involved in, IEA

GO term: Notch receptor processing, ligand-dependent
The proteolytic cleavages to the Notch protein that occur as a result of ligand binding. Ligand binding at the cell surface exposes an otherwise inaccessible cleavage site in the extracellular portion of Notch, which when cleaved releases a membrane-tethered form of the Notch intracellular domain. Subsequent cleavage within the transmembrane domain then leads to the release of the soluble Notch intracellular domain (NICD).
Identifier: GO:0035333
Parent terms: is a membrane protein intracellular domain proteolysis; part of Notch signaling pathway; part of Notch receptor processing
